normal mitotic sister chromatid separation
Schizosaccharomyces pombe, PomBase single-locus phenotype annotations

A cellular process phenotype in which mitotic sister chromatid separation is normal (i.e. indistinguishable from wild type). Mitotic sister chromatid separation is the process in which sister chromatids are physically detached from each other during mitosis.

Identifier: FYPO:0004301
Synonyms: normal mitotic chromosome separation; normal mitotic sister chromatid separation during vegetative growth
Parent terms: is a normal cellular process during vegetative growth
Child terms with annotated genes: normal mitotic rDNA separation (3); normal mitotic telomeric DNA separation (2)

Genes whose perturbation gives this phenotype (2):
- nda3 (beta-1 tubulin): nda3-KM311 (amino_acid_mutation, Not assayed or wild type, microscopy) PMID:3040264
- cnp1 (centromere-specific histone H3 CENP-A): cnp1delta (deletion, microscopy) PMID:10864871

Further genes annotated to more specific terms (4):
rap1, nsk1, nse1, clp1
